TIRAP-dependent toll-like receptor 4 signaling pathway
Homo sapiens, Gene Ontology annotations

The series of molecular signals initiated by a ligand binding to a toll-like receptor 4 where the TIRAP/MAL adaptor mediates transduction of the signal. Toll-like 4 receptors are pattern recognition receptors that bind bacterial lipopolysaccharide (LPS) to initiate an innate immune response.

Identifier: GO:0035665
Synonyms: MAL-dependent toll-like receptor 4 signaling pathway; MyD88 adapter-like dependent toll-like receptor 4 signaling pathway; TIRAP-dependent TLR4 signaling pathway; TIRAP-dependent toll-like receptor 4 signalling pathway
Parent terms: is a toll-like receptor 4 signaling pathway; is a TIRAP-dependent toll-like receptor signaling pathway
Aspect: biological process
Evidence codes: IDA direct assay

Genes annotated directly (1):
- TIRAP (TIR domain containing adaptor protein): involved in, IDA PMID:11544529
